# LINC01555

Organism: Homo sapiens
Source: Enrichr library lncHUB lncRNA Co-Expression
Set type: genes whose expression correlates most with the named gene across public RNA-seq samples
Resource: https://amp.pharm.mssm.edu/lnchub/

Genes (100):
ACSL5 ADAP1 AHCY ANKRD40CL ANKS4B ANO9 ASCL2 ATP10B AXIN2 B3GNT3 BCL2L14 BCL2L15 C5orf52 CALML4 CAPN10 CASP6 CCL24 CDCA7 CDH17 CDK8 CDX1 CDX2 CEACAM5 CLRN3 COX19
DPEP1 EFNA2 EPCAM EPHB2 EPS8L3 ETS2 FAM3D FERMT1 FUT3 FUT5 GAL3ST2 GMDS GPA33 GPR35 GPX2 GUCY2C HEPH HKDC1 HNF4A HOXB9 LGALS4 LHFPL5 LLGL2 LRATD1 LY6G6D
MARS2 MISP MYO1A MYO7B NDFIP2 NEK3 NFE2L3 NOX1 NOXO1 NR1I2 PARP4 PDSS1 PHB1 PHGR1 PLCB4 PLS1 POF1B PPA1 PPP1R14D PRELID2 PRELID3B PRR15L R3HDML RNF114 RNF43
RPIA RUBCNL SATB2 SH3D19 SLC12A2 SLC25A5 SLC35E4 SMAGP SPIRE2 SPMIP10 SRPK1 ST14 STAMBPL1 TLDC2 TMEM150B TMEM45B TRABD2A TRIM15 TSPAN6 TSPAN8 UCHL3 USH1C VIL1 XK ZDHHC6
